Transcription factor: SP140 (SP140 nuclear body protein)
Species: Homo sapiens
Database: ChEA3 tissue library, circulatory
Content: genes co-expressed with the factor in samples of this tissue

Co-expressed genes (300):
ZAP70 RPS29P6 RP11-34P1.4 RP11-318G8.1 DOK2 AC093106.4 AC096649.1 RPL34P33 AC015977.5 RPL36AP53 TNFRSF4 RPL31P59 CRTAM CFHR3 HIGD1AP10 RPL21P42 RP11-104C4.6 ARMH1 TP53AIP1 FUT6 AL121657.4 PSTPIP1 RPL35P8 AC005786.3 BICDL1
RP11-366L18.1 RP11-157L10.1 C3AR1 RP11-764I5.1 AC068538.2 NIFKP3 USP9YP3 RP3-455J7.3 AC006445.7 AC004824.1 AC004824.2 BEST2 RPL21P40 RP1-6P5.2 PDCD5P2 RP11-213N20.1 RP11-57G10.1 CARM1LP RPL27AP C2orf80 CYCSP46 RPL23AP8 RP11-666A8.11 TMEM210 CTC-550B14.1
DSG3 ACER1 RP11-321A17.3 AC017079.4 RPL39P FLJ42102 RPS27P15 AC073325.2 RP11-191L9.5 RP11-124G5.1 RP11-447H19.4 RP11-118F2.2 AC083863.5 SEM1P1 AC005086.1 RP11-389O22.5 CTC-463N11.1 LYLDT1 RP11-25H11.1 RPL37P23 HNF1A AF165138.7 RP11-360O19.5 CELA2A LYPD3
RP11-57G22.1 RP11-641C17.1 RP3-454G6.2 RP11-343B5.1 RP3-399J4.2 RP11-216N21.1 RP11-216P16.6 S100A8 RPL21P103 RP11-451M19.2 RPL21P126 RP11-120J4.1 RP11-631M6.2 RPL23AP44 RP11-510M2.7 RP11-108B14.4 CFAP52 RP13-235E23.1 FCER1A RP11-463H24.1 SH2D1A EIF5P1 RPL10AP5 RP11-147K6.2 RPL21P23
RP11-501C14.9 RP11-734C14.2 CD5 RP11-438P9.1 RP11-436J20.1 AC093716.1 COX4I1P2 RPS12P24 CCL15 LPAL2 CYP2F1 HCK NPM1P2 AC072052.7 RPL21P107 AC016691.2 AC006445.6 RP1-95L4.3 RPL41P2 AC098828.3 RP11-425L10.1 NPM1P33 RPL23AP46 P2RY8 RPS17P8
RPSAP24 PIWIL3 CYP2W1 RPL21P6 RPL34P23 CTLA4 MIA2 RP11-715I4.1 CYCSP55 CALCB RP11-478C6.4 RPL21P13 CTD-3141N22.1 OR8S1 RP11-166B14.1 FRG1KP CTD-2014B16.2 RP11-115D7.3 RPL7P29 AL928654.7 FLACC1 RPS20P32 RP11-254A17.1 RP11-563H6.1 COXFA4P2
GNG5P3 SLC6A11 FAR2P3 AL353898.1 RP11-851M3.1 RP11-165H4.2 RPL35P9 PNLIPRP1 RP11-209A2.1 MYL6P1 RP1-102E24.9 SEPTIN1 RP11-331G2.6 CBX1P2 TRPM6 RP11-157F20.1 RP11-10G12.2 TAGAP CTD-2301A4.1 CTC-559E9.6 CXorf65 ARL4AP1 AC004938.5 RP13-130D24.1 RP11-72H11.1
RP11-193F5.4 PDCD1 AL355480.3 PSMA6P2 TSPAN32 AC090154.1 ARL6IP1P3 MYO1G RP4-612B18.1 RP11-178C3.6 AMZ2P2 CTD-3214H19.12 SEPTIN7P3 SAMSN1 HNRNPA1P3 RP3-403A15.1 RPL23AP12 CTD-2583A14.1 PABPC1P3 ARPC3P5 AC131263.1 RP3-522D1.2 RP11-259P15.1 NPM1P42 ARHGAP9
RP11-275I14.2 RPL36AP55 COX7CP1 FPR2 CD1C ATP13A5 EIF1P3 HSPE1P7 NSRP1P1 RP11-829H16.5 RP13-580B18.1 RPS12P2 NPIPA3 GALNTL5 RP11-481E4.1 PTPN6 PINLYP HSPE1P18 RPS27P23 TMEM52B AC013429.4 CLEC4A CLECL1 MRPL37P1 XX-CR54.1
AC012671.2 AC097713.5 AC010150.1 XXBAC-BCX105G6.12 AC011816.1 ARSF RP11-310N16.1 MYL11 RP11-496H15.2 TRAJ53 AIPL1 RP11-537I16.2 TRAJ26 HPCAL4 TPT1P7 ABHD17AP3 TBCAP3 IPMKP1 IL27 TMEM239 CH17-262O2.2 SNX31 RP11-77K12.7 SUMO1P1 TRBV14
CCNT2P1 RAD1P2 AC007347.1 CRIP1P2 TRAV26-1 RPL3P13 ARHGAP30 RP11-161H23.8 RP11-307O1.1 TRAV13-1 HIF1AP1 RPL30P1 RPS3P1 AC087651.2 RP11-490K7.4 AC254995.1 RP11-328L11.1 RP11-454H13.1 RP11-364M6.1 OR5K2 APOOP5 ZNF257 RP3-393E18.1 RP11-270C12.3 KB-1410C5.4
OFD1P13Y AB019441.29 RP11-640N20.1 RP11-360D2.2 RP11-291H24.1 PABPC1P5 FXYD7 EIF1P4 AC073657.1 TNFRSF18 RPL38P4 RFPL2 H2BW1 PIWIL1 CRIP1P4 RP3-323K23.3 AF277315.13 RP4-633I8.3 FAM153A TRGV3 RP11-144C15.1 RP11-548H18.2 CTD-2017D15.1 RP11-330L19.2 KRTCAP3
